Glycine, serine and threonine metabolism
Drosophila melanogaster, FlyEnrichr library KEGG 2019

Set type: genes taking part in a curated pathway

Genes (27):
Gnmt Sardh CG1236 CG7059 CG6287 CG6415 Cbs Agxt CG9514 CG10184 CG11241 Alas Srr Pglym78 Shmt Tdh Daao2 CG3999 CG7430 CG11899 Cth Gcat ppl aay CG9886
Aldh7A1 shps
